ESCRT III complex
Dictyostelium discoideum, Gene Ontology annotations

A complex with membrane scission activity that plays a major role in many processes where membranes are remodelled - including endosomal transport (vesicle budding), nuclear envelope organisation (membrane closure, mitotic bridge cleavage), and cytokinesis (abscission).

Identifier: GO:0000815
Parent terms: is a ESCRT complex; is a membrane protein complex; part of endosome membrane
Aspect: cellular component
Evidence codes: IBA biological aspect of ancestor; ISS sequence or structural similarity

Genes annotated directly (8):
- DDB_G0277133 (SNF7 family protein): part of, ISS; IBA
- vps20 (SNF7 family protein): part of, IBA; ISS PMID:16766083
- vps24 (SNF7 family protein): part of, IBA; ISS PMID:16766083
- vps2A (SNF7 family protein): part of, IBA; ISS PMID:16766083
- vps2B (SNF7 family protein): part of, IBA
- vps32 (SNF7 family protein): part of, IBA; ISS PMID:15708561
- vps46 (SNF7 family protein): part of, IBA
- vps60 (SNF7 family protein): part of, IBA
